# Axenfeld-Rieger syndrome type 1

Organism: Mus musculus
Source: Alliance of Genome Resources disease annotations
Evidence codes: IEA electronic annotation; TAS traceable author statement

An Axenfeld-Rieger syndrome characterized by abnormal development of the anterior segment of the eye, and results in blindness from glaucoma in approximately 50% of affected individuals that has material basis in heterozygous mutation in the homeobox transcription factor gene PITX2 on chromosome 4q25.

Associated genes (2):
- Hmgn2 (high mobility group nucleosomal binding domain 2): implicated, TAS (Tg(KRT14-Hmgn2)#Baam) PMID:23975681
- Pitx2 (paired-like homeodomain transcription factor 2): implicated, TAS (Pitx2<tm1Kki>) PMID:10572050; TAS (Pitx2<tm1Sac>) PMID:10498698; TAS (Pitx2<tm2Sac>) PMID:10498698; 4 more | implicated via orthology, IEA based on PITX2 (Hsa)

Identifier: DOID:0110120
Synonyms: RGS; RIEG; RIEG1; Rieger syndrome type 1
Parent terms: is a umbilical hernia; is a myotonic dystrophy type 1; is a anodontia; is a Axenfeld-Rieger syndrome; is a anus disease; is a Facies; is a Corneal Opacity; is a Craniofacial Abnormalities
